swim bladder morphogenesis
Danio rerio, Gene Ontology annotations

The process in which the anatomical structure of the swim bladder is generated and organized. The swim bladder is used by some fishes to maintain buoyancy and may function in addition as a sound producing organ, a sound receptor, and a respiratory organ.

Identifier: GO:0048795
Synonyms: gas bladder morphogenesis
Parent terms: is a animal organ morphogenesis; part of swim bladder development
Child terms with annotated genes: swim bladder formation (2)
Aspect: biological process
Evidence codes: IMP mutant phenotype

Genes annotated directly (2):
- smo (smoothened, frizzled class receptor): acts upstream of or within, IMP PMID:19422819
- shha (sonic hedgehog signaling molecule a): acts upstream of or within, IMP PMID:19422819

Further genes annotated to more specific terms (2):
atoh8, wnt7bb
